Gene set: Glanders
Species: Homo sapiens
Database: Enrichr library Rare Diseases AutoRIF ARCHS4 Predictions
Set type: genes associated with a disease
Resource: https://amp.pharm.mssm.edu/geneshot/

Genes (200):
TNFRSF14, VSIG4, NINJ1, TRIM25, CCRL2, ADGRE2, CFP, NOD2, OGFR, SQOR, MOB3C, VAV1, CHST15, LITAF, LCP2, SHKBP1, RNF19B, FOLR2, ARRB2, TYMP, NPL, TNFAIP2, COTL1, SLC43A2, ARHGAP45,
LAPTM5, C5AR1, ITGAM, FMNL1, GNAI2, CSF1R, FCER1G, TNIP1, RAB7B, ARHGAP30, SPHK1, LSP1, RELB, NFAM1, C3AR1, RASSF5, SLC15A3, TBXAS1, SMAP2, PILRA, CYBA, VASP, PSAP, GBP2, MGAT1,
GPSM3, BCL3, ACSL1, NFKB2, PIM3, NCF4, PSTPIP1, WAS, RNASE1, MSC, STK40, GMIP, UNC93B1, EMILIN2, LCP1, EFHD2, IL10RA, CYBB, SBNO2, SH3BP1, ADAM8, PPP1R18, PRKCD, VSIR, TLR8,
EHD1, ADA2, GPR84, METRNL, PLAUR, LILRB1, PIK3AP1, IRF5, CHST11, AMPD3, FCGRT, ELL, MYO1G, SIGLEC9, HCK, MYO1F, CTSS, ICAM1, PTPN6, HLA-E, CLEC4E, TNFSF13, STX11, GRN, ZC3H12A,
LYN, OSCAR, SIRPA, SLC11A1, C1QC, LILRB4, HLA-A, PPM1M, IL17RA, MAP2K3, NCKAP1L, RHOG, TICAM1, ITGAX, ELF4, APOBR, NCF2, STAB1, CSK, TGFB1, CORO7, CEBPB, LILRB3, CD163, WIPF1,
ACP5, CSF2RB, CTSZ, SELPLG, MMP9, SPI1, CD53, ARHGAP27, NCF1B, CTSD, HCLS1, LGALS9, LRRC25, CTSB, ADORA2A, CD68, CREG1, PIK3R5, CD300LB, CAPG, FERMT3, AP5B1, LILRB2, ADGRE5, LILRB5,
CD4, LILRA6, ARHGAP4, SLC2A6, PTAFR, CCR5, TLR2, TAP1, IL6R, GRAMD1A, ARPC1B, MYO9B, ARAP1, TRAF1, RPS6KA1, NCF1, FGR, AOAH, MPEG1, CMKLR1, STXBP2, HK3, PLEKHO1, EHBP1L1, TCIRG1,
CYTH4, TNFRSF1B, SIGLEC1, C1QA, TOM1, NCF1C, MMP19, FTL, LGMN, CD14, NADK, IFNGR2, PLEKHO2, TYROBP, CYTH1, NFKBIE, MAN2B1, HLA-B, CCR1, AQP9, SECTM1, RIN3, IFI30, PLCB2, THEMIS2
